Organism: Homo sapiens
Source: Enrichr library Orphanet Augmented 2021
Set type: genes associated with a disease
Resource: http://www.orphadata.org/

Genes (101):
AARS2, ABCB8, ARMC6, ASPSCR1, ATAD3A, ATAD3B, BCS1L, BOP1, BRAT1, BRD9, CCAR2, CCHCR1, CDAN1, CEP131, CHTF18, CIAO3, CPSF1, CPSF4, CTU2, DDX54, DDX56, DHX30, DHX37, DMAP1, DPH7,
DRG2, DUS3L, E4F1, EDC4, EHMT2, ELAC2, FASTKD4, FBF1, GCDH, GCN1, GTPBP3, HAUS5, ILF3, INO80E, INPP5E, INTS11, JMJD4, KAT2A, KIF22, KLHDC4, KRI1, LAS1L, LRRC14, LRRC45, MCM3AP,
METTL17, MTG1, MYBBP1A, NAT10, NCAPH2, NDUFV1, NLE1, NOC2L, NUP85, PFAS, PMPCA, POLD1, POLR3E, POLRMT, PPIL2, PPP2R3B, PRMT7, PRPF6, QTRT1, RBM14, RBM19, RECQL4, RPAP1, SARS2, SKIC2,
SNAPC4, SNRNP70, SPOUT1, TAB1, TAF1C, TARBP2, TARS2, TBCD, TBL3, TELO2, THOP1, TIMM44, TMEM161A, TMEM201, TOP3B, TRAP1, TRMT1, TRMT2A, TRMU, TUBGCP6, UBTF, USP5, VARS2, WDR24, WDR6,
XRCC3

Set: Short stature-brachydactyly-obesity-global developmental delay syndrome ORPHA:464288
